Organism: Mus musculus
Source: MSigDB 2026.2.Mm, Mammalian Phenotype Ontology

Members (237):
Adgrg3, Aicda, Akap13, Arhgef1, Arhgef4, Arid3a, Atf3, Atm, Atp11c, Avpr1a, B2m, Bach2, Batf, Bcl10, Bcl3, Bcl6, Birc3, Blnk, Bmal1, Bst1, Btk, C3ar1, Card11, Ccr6, Ccr7,
Cd180, Cd19, Cd1d1, Cd207, Cd209a, Cd22, Cd274, Cd28, Cd36, Cd37, Cd4, Cd40, Cd40lg, Cd59a, Cd79a, Cd79b, Cd81, Cd83, Cd84, Cd86, Cdh17, Chrna4, Chrna7, Ciita, Clec4d,
Clec4e, Cr2, Ctss, Cxcl10, Cxcl9, Cyld, Dapp1, Dbnl, Dck, Dhrs4, Dll1, Dock2, Dock8, Dusp22, Dusp4, Ercc6l2, Fas, Fasl, Fcer1g, Fcer2a, Fcgrt, Fcmr, Fli1, Fnip1, Fpr2,
Galnt1, Gcnt3, Ggta1, Gimap5, Glt8d2, H2-Ab1, H2ax, Hax1, Hdac6, Hells, Hoxc4, Hrh1, Hrh4, Icos, Icosl, Ifnar2, Ifng, Ifngr1, Igha, Ighd, Ighg1, Ighg2c, Ighm, Igll1, Ikzf1,
Ikzf3, Il13, Il15, Il17a, Il21, Il21r, Il23a, Il25, Il2rg, Il4, Il4ra, Il5ra, Il6st, Irf2, Irf4, Itfg2, Itgb2, Itpkb, Jak3, Jchain, Klra8, Lair1, Lck, Lig4, Lmbr1l,
Lta, Ltb, Ly86, Lyn, Malt1, Map3k14, Map3k8, Map4k3, Mark2, Mavs, Mbl1, Metrnl, Mir155, Msh2, Mtor, Mybl1, Myd88, Nedd4, Nfat5, Nfatc1, Nfil3, Nfkb1, Nfkb2, Nfkbia, Nfkbid,
Nhej1, Niban3, Nlrp10, Nod2, Npy1r, Nup98, Pax5, Pdcd1lg2, Pik3ap1, Pik3cd, Pitx3, Polq, Pomt1, Pou2af1, Pou2f2, Prkcb, Prkcq, Prkd2, Prkdc, Ptgs2, Pttg1, Pvr, Rac2, Rag1, Rag2,
Rasgrp3, Rbm4, Rcan1, Rcc1l, Rel, Rela, Retnlb, Rftn1, Rfx5, Rif1, Ripk2, Rnf168, Rnf8, Rorc, Rragc, Rsad2, Ruvbl2, Sash3, Sdc1, Sfn, Sh2d1a, Sh2d3c, Sh3bp2, Sharpin, Siglecg,
Skap2, Slfn2, Smc6, Spib, Spns2, Sppl2a, Stat6, Stk4, Syk, Sytl1, Tarm1, Ticam1, Tirap, Tlr7, Tlr8, Tnf, Tnfaip8l2, Tnfrsf13b, Tnfrsf13c, Tnfrsf1a, Tnfrsf9, Tnfsf13, Tnfsf13b, Tnfsf15, Tradd,
Traf3, Traf5, Trip10, Trp53bp1, Tyk2, Ung, Vav1, Vav2, Xbp1, Zap70, Zeb1, Zfp574

Set: MP_DECREASED_IGG_LEVEL
less than normal immunoglobulin class G level
Exact source: MP:0001805
